Organism: Rattus norvegicus
Source: Gene Ontology annotations
Aspect: molecular function
Evidence codes: EXP inferred from experiment; IEA electronic annotation

Genes annotated directly (1):
- Acsl3 (acyl-CoA synthetase long-chain family member 3): enables, EXP PMID:8663269; EXP PMID:9276691; IEA

Further genes annotated to more specific terms (24):
- Aacs (acetoacetyl-CoA synthetase)
- Acsbg1 (acyl-CoA synthetase bubblegum family member 1)
- Acsbg2 (acyl-CoA synthetase bubblegum family member 2)
- Acsbg3 (acyl-CoA synthetase bubblegum family member 3)
- Acsf2 (acyl-CoA synthetase family member 2)
- Acsf3 (acyl-CoA synthetase family member 3)
- Acsl1 (acyl-CoA synthetase long-chain family member 1)
- Acsl4 (acyl-CoA synthetase long-chain family member 4)
- Acsl5 (acyl-CoA synthetase long-chain family member 5)
- Acsl6 (acyl-CoA synthetase long-chain family member 6)
- Acsm1 (acyl-CoA synthetase medium-chain family member 1)
- Acsm2 (acyl-CoA synthetase medium-chain family member 2)
- Acsm3 (acyl-CoA synthetase medium-chain family member 3)
- Acsm4 (acyl-CoA synthetase medium-chain family member 4)
- Acsm5 (acyl-CoA synthetase medium-chain family member 5)
- Acss1 (acyl-CoA synthetase short-chain family member 1)
- Acss2 (acyl-CoA synthetase short-chain family member 2)
- Acss3 (acyl-CoA synthetase short-chain family member 3)
- Slc27a1 (solute carrier family 27 member 1)
- Slc27a2 (solute carrier family 27 member 2)
- Slc27a3 (solute carrier family 27 member 3)
- Slc27a4 (solute carrier family 27 member 4)
- Slc27a5 (solute carrier family 27 member 5)
- Slc27a6 (solute carrier family 27 member 6)

GO term: fatty acid-CoA ligase activity
Catalysis of the reaction: a fatty acid + ATP + CoA = a fatty acyl-CoA + AMP + diphosphate.
Identifier: GO:0120515
Parent terms: is a fatty acid ligase activity; is a CoA-ligase activity
Child terms with annotated genes: long-chain fatty acid-CoA ligase activity (15); short-chain fatty acid-CoA ligase activity (6); medium-chain fatty acid-CoA ligase activity (8); very long-chain fatty acid-CoA ligase activity (10)
